# positive regulation of cell maturation

Organism: Homo sapiens
Source: Gene Ontology annotations
Aspect: biological process
Evidence codes: IDA direct assay

Any process that activates or increases the frequency, rate or extent of cell maturation.

Genes annotated directly (1):
- CLEC7A (C-type lectin domain containing 7A): involved in, IDA (results in development of dendritic cell) PMID:19358895

Further genes annotated to more specific terms (5):
ADAM7, BNC1, MAP3K13, SIRT2, TMPRSS12

Identifier: GO:1903431
Synonyms: up regulation of cell maturation; up-regulation of cell maturation; upregulation of cell maturation
Parent terms: is a positive regulation of cell development; is a regulation of cell maturation
Regulates: positively regulates cell maturation
Child terms with annotated genes: positive regulation of neuron maturation (1); positive regulation of oocyte maturation (2); positive regulation of sperm capacitation (2)
